# ARID3B (AT-rich interaction domain 3B)

Organism: Homo sapiens
Source: ChIP-Atlas target genes
Method: ChIP-seq peaks within 1 kb of the transcription start site, averaged over public experiments; at most 1,000 genes are listed

Genes ranked by mean peak score (138):
- MTRNR2L2 (MT-RNR2 like 2 (pseudogene))
- OPLAH (5-oxoprolinase, ATP-hydrolysing)
- GAGE2C (G antigen 2C)
- GAGE2B (G antigen 2B)
- GAGE2A (G antigen 2A)
- NUP214 (nucleoporin 214)
- UBE3C (ubiquitin protein ligase E3C)
- WASHC2C (WASH complex subunit 2C)
- NBPF1 (NBPF member 1)
- MRPL40 (mitochondrial ribosomal protein L40)
- HIRA (histone cell cycle regulator)
- TOP3B (DNA topoisomerase III beta)
- NDUFAB1 (NADH:ubiquinone oxidoreductase subunit AB1)
- POLR2J3 (RNA polymerase II subunit J3)
- TEAD1 (TEA domain transcription factor 1)
- PPIL2 (peptidylprolyl isomerase like 2)
- HTR5A (5-hydroxytryptamine receptor 5A)
- CRKL (CRK like proto-oncogene, adaptor protein)
- LZTR1 (leucine zipper like post translational regulator 1)
- USP17L5 (ubiquitin specific peptidase 17 like family member 5)
- USP17L30 (ubiquitin specific peptidase 17 like family member 30)
- USP17L29 (ubiquitin specific peptidase 17 like family member 29)
- USP17L28 (ubiquitin specific peptidase 17 like family member 28)
- USP17L27 (ubiquitin specific peptidase 17 like family member 27)
- USP17L26 (ubiquitin specific peptidase 17 like family member 26)
- USP17L25 (ubiquitin specific peptidase 17 like family member 25)
- USP17L24 (ubiquitin specific peptidase 17 like family member 24)
- NCOA7 (nuclear receptor coactivator 7)
- DHX40 (DEAH-box helicase 40)
- CLPX (caseinolytic mitochondrial matrix peptidase chaperone subunit X)
- ZSCAN31 (zinc finger and SCAN domain containing 31)
- WASHC2A (WASH complex subunit 2A)
- ATP5F1E (ATP synthase F1 subunit epsilon)
- YPEL1 (yippee like 1)
- NPAS4 (neuronal PAS domain protein 4)
- HES4 (hes family bHLH transcription factor 4)
- ZAP70 (zeta chain of T cell receptor associated protein kinase 70)
- TRMT2A (tRNA methyltransferase 2A)
- RANBP1 (RAN binding protein 1)
- MCOLN1 (mucolipin TRP cation channel 1)
- CLCN7 (Cl-/H+ antiporter 7)
- RSPH3 (radial spoke head 3)
- KLHL12 (kelch like family member 12)
- UTP11 (UTP11 small subunit processome component)
- TATDN3 (TatD DNase domain containing 3)
- NSL1 (NSL1 component of MIS12 kinetochore complex)
- KAT5 (lysine acetyltransferase 5)
- THAP7 (THAP domain containing 7)
- POMZP3 (POM121 and ZP3 fusion)
- IQSEC3 (IQ motif and Sec7 domain ArfGEF 3)
- AHI1 (Abelson helper integration site 1)
- UBE2L3 (ubiquitin conjugating enzyme E2 L3)
- NBN (nibrin)
- C1orf53 (chromosome 1 open reading frame 53)
- AGPS (alkylglycerone phosphate synthase)
- TCAIM (T cell activation inhibitor, mitochondrial)
- NAGLU (N-acetyl-alpha-glucosaminidase)
- RTL10 (retrotransposon Gag like 10)
- GNB1L (G protein subunit beta 1 like)
- CLTB (clathrin light chain B)
- TMEM191B (transmembrane protein 191B)
- PRAME (PRAME nuclear receptor transcriptional regulator)
- SUMO3 (small ubiquitin like modifier 3)
- HNRNPH1 (heterogeneous nuclear ribonucleoprotein H1)
- ANTKMT (adenine nucleotide translocase lysine methyltransferase)
- TSLIG1 (tRNA splicing ligase complex subunit 1)
- RNF130 (ring finger protein 130)
- RBBP4 (RB binding protein 4, chromatin remodeling factor)
- GORASP2 (golgi reassembly stacking protein 2)
- IBA57 (iron-sulfur cluster assembly factor IBA57)
- WDR74 (WD repeat domain 74)
- STAM2 (signal transducing adaptor molecule 2)
- CEP85L (centrosomal protein 85L)
- SF3A3 (splicing factor 3a subunit 3)
- LOC100287896
- LIPT2 (lipoyl(octanoyl) transferase 2)
- AP5Z1 (adaptor related protein complex 5 subunit zeta 1)
- HIC2 (HIC ZBTB transcriptional repressor 2)
- GTF2H4 (general transcription factor IIH subunit 4)
- SMCHD1 (structural maintenance of chromosomes flexible hinge domain containing 1)
- MIB2 (MIB E3 ubiquitin protein ligase 2)
- DYNLT2 (dynein light chain Tctex-type 2)
- ERMARD (ER membrane associated RNA degradation)
- RIMOC1 (RAB7A interacting MON1-CCZ1 complex subunit 1)
- LRP2BP (LRP2 binding protein)
- ANKRD37 (ankyrin repeat domain 37)
- LSM2 (LSM2 homolog, U6 small nuclear RNA and mRNA degradation associated)
- REX1BD (required for excision 1-B domain containing)
- ZNF786 (zinc finger protein 786)
- RHEB (Ras homolog, mTORC1 binding)
- FAM149B1 (family with sequence similarity 149 member B1)
- ECD (ecdysoneless cell cycle regulator)
- ZNF593 (zinc finger protein 593)
- C1orf232 (chromosome 1 open reading frame 230)
- IMPACT (impact RWD domain protein)
- ZNF596 (zinc finger protein 596)
- MED15 (mediator complex subunit 15)
- FBXW2 (F-box and WD repeat domain containing 2)
- ADPRS (ADP-ribosylserine hydrolase)
- NOTCH2NLA (notch 2 N-terminal like A)
- ATP13A1 (ATPase 13A1)
- FH (fumarate hydratase)
- ZBTB35 (zinc finger and BTB domain containing 35)
- PLEKHF2 (pleckstrin homology and FYVE domain containing 2)
- YBEY (ybeY metalloendoribonuclease)
- TAF5 (TATA-box binding protein associated factor 5)
- MCM3AP (minichromosome maintenance complex component 3 associated protein)
- SLC5A3 (solute carrier family 5 member 3)
- MRPS6 (mitochondrial ribosomal protein S6)
- HERC4 (HECT and RLD domain containing E3 ubiquitin protein ligase 4)
- GNAZ (G protein subunit alpha z)
- AGBL3 (AGBL carboxypeptidase 3)
- THOC3 (THO complex subunit 3)
- TCP11L1 (t-complex 11 like 1)
- TARDBP (TAR DNA binding protein)
- IPO13 (importin 13)
- RIN1 (Ras and Rab interactor 1)
- TRPC4AP (transient receptor potential cation channel subfamily C member 4 associated protein)
- SNAP29 (synaptosome associated protein 29)
- PI4KA (phosphatidylinositol 4-kinase alpha)
- DCAF6 (DDB1 and CUL4 associated factor 6)
- C6orf136 (chromosome 6 open reading frame 136)
- CHCHD3 (coiled-coil-helix-coiled-coil-helix domain containing 3)
- TMEM242 (transmembrane protein 242)
- GHITM (growth hormone inducible transmembrane protein)
- PPP1R12B (protein phosphatase 1 regulatory subunit 12B)
- LEMD2 (LEM domain nuclear envelope protein 2)
- BMS1 (BMS1 ribosome biogenesis factor)
- B4GALT7 (beta-1,4-galactosyltransferase 7)
- PCGF1 (polycomb group ring finger 1)
- SSBP1 (single stranded DNA binding protein 1)
- NUDCD3 (NudC domain containing 3)
- PUM1 (pumilio RNA binding family member 1)
- CMTR2 (cap methyltransferase 2)
- PDCD2 (programmed cell death 2)
- TNKS2 (tankyrase 2)
- NOB1 (NIN1 (RPN12) binding protein 1 homolog)
- SYPL1 (synaptophysin like 1)
